Organism: Homo sapiens
Source: Harmonizome dataset HMDB Metabolites of Enzymes
Set type: metabolite
Association: protein-metabolite associations by manual literature curation
Measurement: association by literature curation

Genes (34):
APOA1, APOA4, APOA5, APOB, APOC3, APOE, CD36, CEL, CES1, CETP, CPT1A, CPT1B, CPT2, DGAT1, DGAT2, LIPA, LIPC, LIPE, LIPF, LIPG, LPL, MGLL, MOGAT1, MOGAT2, MOGAT3,
MTTP, P4HB, PLB1, PNLIP, PNLIPRP1, PNLIPRP2, PNPLA3, PNPLA4, SLC27A1

Gene list: TG(20:3n6/20:1(11Z)/22:5(4Z,7Z,10Z,13Z,16Z))
Link: http://www.hmdb.ca/metabolites/HMDB53789
